zinc ion binding
Xenopus laevis, Gene Ontology annotations

Binding to a zinc ion (Zn).

Identifier: GO:0008270
Synonyms: zinc binding; Zn binding
Parent terms: is a transition metal ion binding
Aspect: molecular function
Evidence codes: IDA direct assay; IEA electronic annotation; ISS sequence or structural similarity

Genes annotated directly (4):
- sirt5.S (sirtuin 5 S homeolog): enables, ISS; IEA
- apip.S (APAF1 interacting protein S homeolog): enables, ISS; IEA
- sirt5.L (sirtuin 5 L homeolog): enables, ISS; IEA
- xpa.L (xeroderma pigmentosum, complementation group A L homeolog): enables, IDA PMID:9920741

Genes annotated directly: enables, IEA (722):
aars2.L adamts1.L adamts1.S adamts15.L adamts15.S adamts5.L adamts5.S adamts8.L adat2.L adh1a.S adh1b.L adh1c.S adh4.L adh5.L adh7.S aebp1.L aebp1.S afg3l1.S afg3l2.L agbl1.L agbl1.S agbl2.L agbl5.L agbl5.S agtpbp1.L
agtpbp1.S aicda.L aicda.S anapc11.L ankib1.S anpep.L anpep.S apex2.L apip.L ar.L arih1.S arih2.L ark2c.L ark2c.S astl.L astl2b.L astl2d.3.L astl2d.L astl2e.2.L astl2g.L astl3a.L astl3c.L atxn7l3.L atxn7l3.S bhmt.L
blvra.L bmp1.L bmp1.S bptf.L bptf.S brap.L brap.S brca1.L bspry.S ca1.L ca12.L ca13.L ca14.S ca2.L ca2.S ca3.L ca4.2.L ca4.S ca5a.L ca6.L ca7.L ca7.S ca8.L ca8.S cda.L
cda.S cdadc1.S churc1.S cnbp.L coq4.L cpa1.L cpa1.S cpa6.L cpa6.S cpb1.S cpb2.L cpb2.S cpd.L cpe.L cpe.S cpm.L cpm.S cpn1.S cpo.2.L cpo.3.L cpo.L cpsf4.L cpsf4.S cpsf4l.S cpxm1.L
cpxm2.L cpxm2.S cpz.S crebbp.L crebbp.S cryz.L cul9.L cxxc1.S cxxc4.L dbf4.L dbf4b.L dctd.L ddx41.L dmd.1.L dmd.1.S dnajc21.L dnlz.S dnmt1.L dnmt1.S dnpep.L dnpep.S dpp3.L dpp3.S drp2.L dtna.L
dtna.S dtnb.L dtx1.L dtx1.S dtx2.L dtx2.S dtx4.L ears2.L ears2.S ehmt1.L ehmt2.L enpep.L enpep.S enpp2.L enpp2.S ep300.L ep300.S erap1.L ereg.L ereg.S eri2.L esr1.L esr1.S esr2.L esrra.L
esrra.S esrrg.L esrrg.S esrrgr.L fbxl19.L fbxo11.L fbxo11.S fbxo30.L fbxo30.S fbxo40.L fbxo43.L fbxo43.S fntb.L fntb.S galt.S gata1.L gata1.S gata2.L gata3.L gata3.S gata4.L gata4.S gata5.L gata5.S gata6.L
gata6.S gatad1.L gatad2b.S gda.L gtf2h2.S hdac6.L herc2.L hltf.L hnf4a.L hnf4a.S hnf4b.L hnf4b.S hnf4g.L hnf4g.S ighmbp2.L kat7.L kcmf1.L kdm1b.L kdm2a.L kdm2b.S kmt2a.L kmt2a.S kmt2b.L krcc1.L krcc1.S
l3mbtl2.L l3mbtl3.S lhx1.L lhx1.S lhx3.L lhx3.S lhx4.L lhx4.S lhx5.L lhx5.S lig3.L lin28a.L lin28a.S lin28b.L lin28b.S lmcd1.L lmcd1.S lnpep.L lnpep.S lta4h.L ltn1.L lvrn.L map3k1.L map3k1.S marchf10.L
marchf2.S marchf3.L marchf3.S marchf4.S marchf5.L marchf5.S marchf6.L marchf7.S marchf8.L marchf8.S marchf9.L marchf9.S matr3.L matr3.S mbd1.L mbd1.S mbtd1.L mep1a.L mep1b.S MGC75760.L MGC79670.L mib1.L mib1.S mib2.L mib2.S
mid1.L mid1.S mid1l2.L mid2.L mmp1.L mmp1.S mmp11.L mmp11.S mmp13.S mmp13l.S mmp14.L mmp15.S mmp16.L mmp16.S mmp17.L mmp17.S mmp19.L mmp2.S mmp20.L mmp21.L mmp23b.L mmp23b.S mmp28.L mmp28.S mmp3.L
mmp7.L mmp8.L mmp8.S mmp9.2.L mmp9.2.S mmp9.S morc2.L morc2.S morc3.2.L morc3.2.S morc3.S mpi.L mpi.S mtr.L myt1.L myt1.S nanos1.L nanos3.S napepld.S nbr1.L nbr1.S neil2.L neil3.L nfx1.S nfxl1.L
noazfp.S npepps.L npepps.S nr1d1.L nr1d2.L nr1d2.S nr1h2.L nr1h2.S nr1h4.L nr1h5.L nr1h5.S nr1i2.L nr1i2.S nr1i3.L nr2c1.L nr2c1.S nr2c2.S nr2e1.L nr2e1.S nr2e3.S nr2f1.L nr2f1.S nr2f2.L nr2f2.S nr2f5.S
nr2f6.L nr2f6.S nr3c1.L nr3c1.S nr3c2.L nr3c2.S nr4a1.L nr4a1.S nr4a2.L nr4a2.S nr5a1.L nr5a2.S nr6a1.L nr6a1.S nsmce2.L otud7a.L otud7a.S otud7b.L otud7b.S parp2.L parp2.S pex10.L pex10.S pex12.L pex12.S
pex2.L pglyrp1.S pglyrp2.L pgr.L pgr.S phc1.L phc1.S phc2.L phc3.L pias1.L pias1.S pias2.L pias2.S pias3.L pias4.L pias4.S pole.L polr1h.L polr2i.L polr2i.S polr2k.S polr2l.L polr2l.S polr3k.S post.L
post3.S ppara.L ppara.S ppard.S pparg.L prickle1.L prickle1.S prickle2.L prickle2.S prickle3.L prkca.L prkca.S prkcb.L prkcb.S prkcg.L prkcg.S pter.L ptgr3.L ptgr3.S rabgef1.L rabgef1.S rabggta.L rabggta.S rag1.L rara.L
rara.S rarb.L rarb.S rarg.L rarg.S rbbp6.L rbm20.L rbm20.S rbm4b.L rbm4b.S rbx1.L rbx1.S rchy1.L rchy1l.L recql4.L rnf139.L rnf139.S rnf14.4.L rnf14.5.L rnf14.5.S rnf14.L rnf144a.L rnf144a.S rnf144b.L rnf144b.S
rnf145.L rnf145.S rnf145l.L rnf146.L rnf146.S rnf151.L rnf151.S rnf167.L rnf167.S rnf19a.L rnf19a.S rnf19b.L rnf19b.S rnf207.S rnf217.L rnf24.L rnf24.S rnf31.S rnf4.L rnf4.S rnf7.L rnpep.L rnpep.S rnpepl1.S rora.L
rora.S rorb.2.L rorb.L rps29.S rtn4ip1.L rxra.L rxra.S rxrb.L rxrb.S rxrg.L sec23a.L sec23a.S sec23b.L sec24a.L sec24a.S sec24b.L sec24b.S sec24c.L sec24c.S sec24d.L sec24d.S setdb1.L setdb1.S setdb2.S setmar.L
sf1.S sf3a2.L sf3a2.S sf3a3.S siah1.S siah2.L sirt4.L snrpc.S sobp.L sord.L sord.S spg7.L sqstm1.L srek1ip1.S srsf7.L srsf7.S supt4h1.L suv39h1.L suv39h1.S suv39h2.L suv39h2.S tada2a.L tada2b.L tada2b.S tcea1.L
tcea1.S tcea2.S tcea3.S tes.S tet2.L tet2.S tet3.L tet3.S thra.L thra.S thrb.L thrb.S tiparp.L tiparp.S tll1.L tll1.S tll2.L tll2l.L tnfaip3.S top3a.L traf2.L traf2.S traf3.L traf3.S traf4.L
traf5.L traf6.L traf6.S traf7.L traf7.S trhde.L trhde.S trim13.L trim13.S trim14.S trim16.L trim16.S trim2.L trim2.S trim21.L trim23.L trim23.S trim24.L trim24.S trim28.L trim28.S trim29.L trim29.S trim3.L trim3.S
trim32.L trim33.L trim33.S trim36.L trim36.S trim37.L trim37.S trim39.L trim39l.2.S trim39l.L trim44.L trim44.S trim45.L trim50.S trim54.S trim55.L trim55.S trim59.S trim62.S trim63.L trim63.S trim66.S trim67.S trim69.L trim71.L
trim71.S trim72.L trim9.L trim9.S trip12.L trip12.S trip4.L trps1.L trps1.S ttf2.S tut4.L tut7.L ubr1.L ubr2.S ubr4.S ubr5.S ubr7.L ubr7.S upf1.L upf1.S usp13.L usp13.S usp16.S usp20.L usp22.L
usp22.S usp3.L usp3.S usp33.L usp33.S usp39.L usp39.S usp44.L usp44.S usp45.L usp49.S usp5.L usp5.S utrn.L vat1.L vat1.S vat1l.L vat1l.S vdr.L vdr.S wbp4.L wbp4.S XB5729975.S XB5762393.L XB5762393.S
XB5765006.S XB5765667.L XB5772270.L XB5797209.L XB5797209.S XB5949052.L XB5950266.L xnf7.L xnf7.S zbbx.L zc3hc1.L zc3hc1.S zcchc10.L zcchc10.S zcchc14.S zcchc17.L zcchc2.L zcchc24.L zcchc7.L zcchc7.S zcchc8.L zcchc9.L zcrb1.L zfand1.L zfand2a.L
zfand2b.L zfand2b.S zfand3.L zfand3.S zfand4.L zfand4.S zfand5.L zfand5.S zfand6.L zfand6.S zfhx2.L zfhx3.L zfhx3.S zfpl1.L zfpl1.S zfr.L zfr.S zftraf1.L zgrf1.L zmat2.L zmat2.S zmat3.L zmat3.S zmat4.S zmat5.L
zmat5.S zmiz1.L zmiz2.L zmiz2.S zmym2.L zmym2.S zmym3.L zmym4.L zmym4.S zmynd11.L zmynd11.S zmynd8.S znf276.S znf318.S znf346.S znf385a.L znf385a.S znf385d.L znf407.S znf512b.S znf593.L znf593.S znf622.L znf622.S znf830.S
znfx1.L znhit1.S znhit2.L znhit3.L znhit6.S zpr1.L zranb3.L zswim1.S zswim3.L zswim3.S zswim4.L zswim4.S zswim5.L zswim5.S zswim6.L zswim6.S zswim7.L zswim8.L zswim9.L zzef1.S zzz3.L zzz3.S

Genes annotated directly: enables, IEA; ISS (7):
- arih1.L (ariadne RBR E3 ubiquitin protein ligase 1 L homeolog)
- kdm2b.L (lysine (K)-specific demethylase 2B L homeolog)
- mmp13l.L (matrix metallopeptidase 13 (collagenase 3) like L homeolog)
- parp1.L (poly(ADP-ribose) polymerase 1 L homeolog)
- tes.L (testin LIM domain protein L homeolog)
- usp16.L (ubiquitin specific peptidase 16 L homeolog)
- zcchc4.S (zinc finger CCHC-type containing 4 S homeolog)

Genes annotated directly: enables, ISS (28):
ada.S, rag2.S, rgn.L, sap30l.L, crip1.S, czib.L, tmem163.L, crip1.L, uhrf1.S, egr1.S, wt1.S, rnf8.L, thap11.L, rnf8.S, shh.L, rag1.S, samhd1.L, sap30l.S, wt1.L, lactb2.L, bkgd.L, uba5.S, timp3.L, blm.S, zdhhc15.L,
egr1.L, gtf2b.L, ada2.L
